ZIC1 (Homo sapiens): relations recorded in MSigDB transcription factor motif sets

ZIC1 controls expression of ABHD8; ACSL4; AEBP2; ANKRD13A; AP1S2; ARHGAP45; ARHGEF17; ARL5B; ASB7; ATL1; ATP2B4; ATP6V0A4; ATXN7L1; BAHD1; BCL6; BCOR; BMPR2; BTG1; C20orf173; CA10; CA14; CACNG3; CASKIN2; CBLN1; CCDC102A.
ZIC1 controls expression of CCDC106; CCDC71L; CCNYL1; CDK18; CDK6; CDKN1B; CERCAM; CGGBP1; CILP2; COL7A1; CPEB3; CPNE1; CRB2; CRYAB; CTDSPL2; CTNNA3; CTNND1; CTNND2; CTTNBP2NL; CUEDC1; CXXC5; CYB561D1; CYP26A1; CYP26B1; DCTN1.
ZIC1 controls expression of DCTN3; DEF8; DGKH; DHX30; DLL4; DMTF1; DNAJB5; DQX1; DRD1; DSG1; DUSP11; DVL2; DYNLL1; EFEMP2; EFNA4; EIF4G1; EIF5A; ERBB3; ERBB4; ETV6; EYA4; FADS3; FAM110D; FAM83H; FANCD2.
ZIC1 controls expression of FASTK; FCGR3A; FCGR3B; FES; FGF10; FMNL2; FRAS1; FSTL3; FUT2; GATA6; GEMIN4; GHR; GIGYF2; GIT1; GJB1; GLI1; GNAO1; GNL3LP1; GRIN2D; HCST; HELZ2; HEXIM2; HNRNPD; HOXA10; HOXA7.
ZIC1 controls expression of HOXB8; HOXB9; HOXC11; HOXD9; HPCA; HSPB2; HYCC1; IL11; IPO13; KANSL3; KAZN; KCNA1; KCND1; KCND2; KCNH2; KCNJ14; KCNK10; KDM6A; KIF3C; KLF12; KLF13; KTN1; LAMC2; LEF1; LGI1.
ZIC1 controls expression of LINC01312; LINS1; LMAN2L; LMNA; LRP1; LRP8; MAEA; MAF; MAGED1; MAML3; MAP1A; MAP1B; MARCHF5; MBNL1; MCRS1; METTL4; MID1IP1; MIR22HG; MRPS18B; MSL2; MTUS1; MYOC; NEGR1; NELL2; NFKBID.
ZIC1 controls expression of NFYA; NKX2-2; NKX2-8; NLGN2; NLGN3; NOL4; NOTCH1; NRG1; NTN1; NTN3; NXPH3; OARD1; OSTC; OVOL1; P2RX1; PAGR1; PAK4; PCBP4; PCDHGA2; PDGFB; PGF; PHEX; PHF12; PI4KB; PICALM.
ZIC1 controls expression of PLA2G3; PLXDC2; PMP22; POU2F1; PPP1R10; PRAF2; PRDM10; PRDX5; PRMT1; PSME3IP1; PTCH1; PTCH2; PTGR3; PTK7; PTPN1; RAB11A; RAB1B; RALY; RBM12; RCOR2; RGS14; RHO; RORA; RRM1; RSPRY1.
ZIC1 controls expression of RTL9; S100A4; SALL1; SAMD12; SAP130; SCGB3A1; SEMA3B; SH3BP1; SIPA1; SLC38A3; SLC4A1; SLC4A2; SLIT3; SPRY4; STAR; SUPT16H; SZT2; TAFAZZIN; TAOK1; TAOK2; TGIF2; THRAP3; TLK2; TMEM126B; TMEM151A.
ZIC1 controls expression of TMEM255A; TPM2; TRAF3IP2; TRAF4; TRERF1; TRMT112; TSC22D4; TTC16; TUFM; TUG1; TYRP1; UBE2R2; UCHL3; UNC5C; USP21; USP49; USP51; UTP18; VEGFA; WDR13; WDR81; WNT10B; WNT8B; YARS1; YWHAG.
ZIC1 controls expression of ZDHHC12; ZFHX3; ZMYM2; ZMYM3; ZMYND11; ZNF318; ZNF362; ZNF384; ZNF503; ZNF654.
ZIC1 has its expression controlled by AR; ARNT; ATP12A; BPTF; CEBPA; CEBPB; CUX1; FOXA1; FOXO4; GATA1; GATA4; GFI1; GTF3A; HMGA1; HOXA4; JUN; KAT2B; LEF1; MAX; MECOM; MSX1; MYC; MYOG; NFE2L2; NKX2-1.
ZIC1 has its expression controlled by NR1H4; ONECUT1; PAX3; PAX4; PBX1; PDX1; POU1F1; POU2F1; POU3F1; PTF1A; RUNX2; SOX9; SP1; TCF4; TEAD1; VSX1; ZEB1; ZHX2; ZNF384.